Organism: Homo sapiens
Source: GenCC gene-disease validity submissions

Genes (1):
- CYP17A1 (cytochrome P450 family 17 subfamily A member 1): strong (autosomal recessive, Labcorp Genetics (formerly Invitae)) PMID:15811924 PMID:17192295; supportive (autosomal recessive, Orphanet); definitive (autosomal recessive, Natera)

Disease: congenital adrenal hyperplasia due to 17-alpha-hydroxylase deficiency
Identifier: MONDO:0008730
